Organism: Dictyostelium discoideum
Source: Gene Ontology annotations
Aspect: molecular function
Evidence codes: IBA biological aspect of ancestor; ISS sequence or structural similarity

Genes annotated directly (5):
- ksrA-1 (3-dehydrosphinganine reductase): enables, ISS
- ksrA-2 (3-dehydrosphinganine reductase): enables, ISS
- padA (nmrA-like family protein): enables, ISS PMID:18638468
- qdpr (dihydropteridine reductase): enables, IBA
- thyA (thymidylate synthase): enables, IBA

GO term: NADPH binding
Binding to the reduced form, NADPH, of nicotinamide-adenine dinucleotide phosphate, a coenzyme involved in many redox and biosynthetic reactions.
Identifier: GO:0070402
Synonyms: NADP (reduced) binding; reduced NADP binding; reduced nicotinamide adenine dinucleotide phosphate binding
Parent terms: is a anion binding; is a NADP binding
